Compounds and their targets, DGIdb
Organism: Homo sapiens
Each line gives the genes, then the name.

HCRTR1 (inhibitor; GuideToPharmacology); HCRTR2 (inhibitor; GuideToPharmacology) -> CVN45502
HCRTR1 (inhibitor; GuideToPharmacology); HCRTR2 (inhibitor; GuideToPharmacology) -> TCS 1102
HCRTR1 (inhibitor; GuideToPharmacology); HCRTR2 (inhibitor; GuideToPharmacology) -> EMPA
HCRTR1 (inhibitor; GuideToPharmacology); HCRTR2 (inhibitor; GuideToPharmacology) -> [3H]-TCS 1102
HCRTR1 (inhibitor; GuideToPharmacology); HCRTR2 (inhibitor; GuideToPharmacology) -> SB-674042
HCRTR1 (inhibitor; GuideToPharmacology); HCRTR2 (inhibitor; GuideToPharmacology) -> COMPOUND 11 [PMID: 15261275]
HCRTR1 (inhibitor; GuideToPharmacology); HCRTR2 (inhibitor; GuideToPharmacology) -> LSN2424100
HCRTR1 (inhibitor; GuideToPharmacology); HCRTR2 (inhibitor; GuideToPharmacology) -> CP-1
HCRTR1 (inhibitor; GuideToPharmacology); HCRTR2 (inhibitor; GuideToPharmacology) -> ACT-335827
HCRTR1 (inhibitor; GuideToPharmacology); HCRTR2 (inhibitor; GuideToPharmacology) -> [3H]SB-674042
HCRTR2 (GuideToPharmacology); HCRTR1 (GuideToPharmacology) -> [125I]OREXIN A (HUMAN, MOUSE, RAT)
HCRTR2 (agonist; GuideToPharmacology) -> T-516
HCRTR2 (agonist; GuideToPharmacology) -> [3H]T-516
HCRTR2 (agonist; GuideToPharmacology); HCRTR1 (agonist; GuideToPharmacology) -> FIRAZOREXTON
HCRTR2 (agonist; GuideToPharmacology); HCRTR1 (agonist; GuideToPharmacology) -> DANAVOREXTON
HCRTR2 (agonist; GuideToPharmacology); HCRTR1 (agonist; GuideToPharmacology) -> OREXIN-B
HCRTR2 (agonist; GuideToPharmacology); HCRTR1 (agonist; GuideToPharmacology) -> YNT-185
HCRTR2 (inhibitor; ChEMBL); HCRTR1 (inhibitor; ChEMBL) -> ORN-0829 HYDRATE
HCRTR2 (inhibitor; ChEMBL); HCRTR1 (inhibitor; ChEMBL) -> DARIDOREXANT HYDROCHLORIDE
HCRTR2 (inhibitor; ChEMBL, GuideToPharmacology); HCRTR1 (inhibitor; ChEMBL, GuideToPharmacology) -> FILOREXANT
HCRTR2 (inhibitor; ChEMBL, GuideToPharmacology); HCRTR1 (inhibitor; ChEMBL, GuideToPharmacology) -> LEMBOREXANT
HCRTR2 (inhibitor; ChEMBL, GuideToPharmacology); HCRTR1 (inhibitor; ChEMBL, GuideToPharmacology) -> DARIDOREXANT
HCRTR2 (inhibitor; ChEMBL, GuideToPharmacology, TTD); HCRTR1 (inhibitor; GuideToPharmacology) -> SELTOREXANT
HCRTR2 (inhibitor; GuideToPharmacology) -> [3H]CP-1
HCRTR2 (inhibitor; GuideToPharmacology) -> TCS-OX2-29
HCRTR2 (inhibitor; GuideToPharmacology) -> [3H]EMPA
HCRTR2 (inhibitor; GuideToPharmacology); HCRTR1 (inhibitor; GuideToPharmacology) -> [3H]-ALMOREXANT
HCRTR2 (inhibitor; GuideToPharmacology); HCRTR1 (inhibitor; GuideToPharmacology) -> MK-1064
HCRTR2 (inhibitor; GuideToPharmacology); HCRTR1 (inhibitor; GuideToPharmacology) -> ACT-462206
HCRTR2 (inhibitor; GuideToPharmacology); HCRTR1 (inhibitor; GuideToPharmacology) -> JNJ-10397049
HCRTR2 (inhibitor; GuideToPharmacology); HCRTR1 (inhibitor; GuideToPharmacology) -> HTL6641
HCRTR2 (inhibitor; GuideToPharmacology); HCRTR1 (inhibitor; GuideToPharmacology) -> JH112
HCRTR2 (inhibitor; GuideToPharmacology, TTD); HCRTR1 (inhibitor; GuideToPharmacology) -> MK-3697
HDAC1 (DTC); HDAC8 (DTC); HDAC4 (DTC) -> SPIRUCHOSTATIN C
HDAC1 (PharmGKB) -> Corticosteroids For Systemic Use
HDAC1 (TTD) -> RG-2833
HDAC1 (TTD) -> SK-7041
HDAC1 (TTD) -> DEPUDECIN
HDAC1 (TTD) -> SK-7068
HDAC1 (TTD) -> CARBOXYCINNAMIC ACID BISHYDROXAMIDE
